Pathway: Captopril Action Pathway
Species: Mus musculus
Database: SMPDB, Enrichment Map gene sets
Identifier: SMP0000146
Note: members projected from human orthologs

Genes (2):
Ace, Agt
